EFNA5 (Homo sapiens): relations recorded in curated interaction databases

EFNA5 interacts with ABL1 (IntAct) [PMID 17474147]; ACKR2 (IntAct/BioGRID) [PMID 32296183]; AQP2 (IntAct/BioGRID) [PMID 32296183]; AQP6 (IntAct/BioGRID) [PMID 32296183]; ATP12A (BioGRID) [PMID 33961781]; ATR (BioGRID) [PMID 33961781]; BEST2 (IntAct/BioGRID) [PMID 32296183]; BIRC2 (IntAct/BioGRID) [PMID 30561431]; BPNT2 (BioGRID) [PMID 33961781]; CD53 (IntAct/BioGRID) [PMID 32296183]; CERS2 (BioGRID) [PMID 33961781]; CIP2A (BioGRID) [PMID 33961781]; CLDN5 (IntAct/BioGRID) [PMID 32296183]; CYB561 (IntAct/BioGRID) [PMID 32296183]; CYP2S1 (IntAct/BioGRID) [PMID 28514442, 33961781]; EPHA2 (BIND/IntAct/DIP/BioGRID/HPRD) [PMID 8755474, 9245480, 20228801, 20505120, 33961781]; EPHA3 (IntAct/DIP/BioGRID/HPRD) [PMID 9195962, 9245480, 9751130, 19823572, 22242939, 33961781 and 1 more]; EPHA4 (BIND/IntAct/DIP/BioGRID/HPRD) [PMID 8755474, 19836338, 23812375, 33961781, 36736316]; EPHA5 (BIND/IntAct/BioGRID/HPRD) [PMID 8755474, 10531456, 33961781, 35384245]; EPHA6 (BioGRID) [PMID 33961781]; EPHA7 (BIND/IntAct/BioGRID/HPRD) [PMID 8755474, 10366629, 22036564, 28514442, 33961781, 36736316]; EPHA8 (IntAct/BioGRID/HPRD) [PMID 11416136, 28514442, 33961781, 35384245]; EPHB1 (BioGRID/HPRD) [PMID 9245480]; EPHB2 (HPRD) [PMID 15107857]; FFAR3 (IntAct/BioGRID) [PMID 32296183].
EFNA5 interacts with GJB1 (IntAct/BioGRID) [PMID 32296183]; GJB7 (IntAct/BioGRID) [PMID 28514442, 33961781]; GNA13 (BioGRID) [PMID 33961781]; GPR151 (IntAct/BioGRID) [PMID 32296183]; GPR152 (IntAct/BioGRID) [PMID 32296183]; GPR161 (IntAct/BioGRID) [PMID 32296183]; GPR42 (IntAct/BioGRID) [PMID 32296183]; GRIP1 (BioGRID) [PMID 17631495]; HERPUD2 (IntAct/BioGRID) [PMID 32296183]; HIBADH (IntAct/BioGRID) [PMID 32296183]; HNRNPH1 (BioGRID) [PMID 26760575]; HNRNPL (BioGRID) [PMID 28611215]; KASH5 (IntAct/BioGRID) [PMID 32296183]; MED21 (IntAct/BioGRID) [PMID 28514442, 33961781]; MINPP1 (BioGRID) [PMID 33961781]; MS4A3 (IntAct/BioGRID) [PMID 32296183]; MTOR (BioGRID) [PMID 33961781]; NBAS (BioGRID) [PMID 33961781]; NME2P1 (BioGRID) [PMID 33961781]; RHCG (IntAct/BioGRID) [PMID 32296183]; RICTOR (BioGRID) [PMID 33961781]; SGPL1 (IntAct/BioGRID) [PMID 32296183]; SLC10A2 (IntAct/BioGRID) [PMID 32296183]; SLC13A4 (IntAct/BioGRID) [PMID 32296183]; SLC16A2 (BioGRID) [PMID 32296183].
EFNA5 interacts with SLC35C2 (IntAct/BioGRID) [PMID 32296183]; SRC (BioGRID) [PMID 17631495]; SSMEM1 (IntAct/BioGRID) [PMID 32296183]; ST14 (BioGRID) [PMID 33961781]; TAP1 (BioGRID) [PMID 33961781]; TAP2 (BioGRID) [PMID 33961781]; TM4SF18 (IntAct/BioGRID) [PMID 32296183]; TMEM186 (BioGRID) [PMID 33961781]; TMEM192 (BioGRID) [PMID 33961781]; TMEM237 (IntAct/BioGRID) [PMID 32296183]; TMPRSS13 (BioGRID) [PMID 33961781]; TRHR (IntAct/BioGRID) [PMID 32296183]; TSPO2 (IntAct/BioGRID) [PMID 32296183]; TTI1 (BioGRID) [PMID 33961781]; UTP20 (BioGRID) [PMID 33961781]; YIPF6 (IntAct/BioGRID) [PMID 32296183]; ZW10 (BioGRID) [PMID 33961781].